Organism: Bos taurus
Source: Gene Ontology annotations
Aspect: molecular function
Evidence codes: IEA electronic annotation; ISS sequence or structural similarity

Genes annotated directly (3):
- SLC38A7 (solute carrier family 38 member 7): enables, ISS; IEA
- SLC6A15 (solute carrier family 6 member 15): enables, ISS
- SLC38A2 (solute carrier family 38 member 2): enables, ISS

GO term: L-asparagine:sodium symporter activity
Enables the transfer of a solute or solutes from one side of a membrane to the other according to the reaction: L-asparagine(out) + Na+(out) = L-asparagine(in) + Na+(in).
Identifier: GO:0140901
Synonyms: asparagine:sodium symporter activity; sodium:asparagine symporter activity; sodium:L-asparagine symporter activity
Parent terms: is a neutral L-amino acid:sodium symporter activity; is a L-asparagine transmembrane transporter activity; is a alanine:sodium symporter activity
